Organism: Homo sapiens
Source: Rat Genome Database disease ontology annotations
Evidence codes: IAGP association of genotype and phenotype

Genes annotated directly (1):
- KMT2B (lysine methyltransferase 2B): IAGP from ClinVar; IAGP from OMIM; IAGP from ClinVar PMID:25741868

Disease: autosomal dominant intellectual developmental disorder 68
An autosomal dominant intellectual developmental disorder characterized by developmental delay/intellectual disability, primary autosomal recessive microcephaly, poor growth, feeding difficulties, and dysmorphic features that has material basis in heterozygous mutation in the KMT2B gene on chromosome 19q13.
Identifier: DOID:0061041
Synonyms: autosomal dominant mental retardation 68; MRD68
Parent terms: is a autosomal dominant intellectual developmental disorder
